# C1D

Organism: Homo sapiens
Source: Harmonizome dataset Pathway Commons Protein-Protein Interactions
Set type: interacting protein
Association: protein-protein associations from low-throughput or high-throughput protein-protein interaction data
Measurement: association by data aggregation

C1D nuclear receptor corepressor. The protein encoded by this gene is a DNA binding and apoptosis-inducing protein and is localized in the nucleus. It is also a Rac3-interacting protein which acts as a corepressor for the thyroid hormone receptor. This protein is thought to regulate TRAX/Translin complex formation. Alternate splicing results in multiple transcript variants that encode the same protein. Multiple pseudogenes of this gene are found on chromosome 10.[provided by RefSeq, Jun 2010] (NCBI Entrez Gene Database, 10438)

Genes (14):
- APP (amyloid beta precursor protein)
- EXOSC10 (exosome component 10)
- EXOSC2 (exosome component 2)
- HNF4A (hepatocyte nuclear factor 4 alpha)
- MPHOSPH6 (M-phase phosphoprotein 6)
- NCOR1 (nuclear receptor corepressor 1)
- NCOR2 (nuclear receptor corepressor 2)
- NR1D1 (nuclear receptor subfamily 1 group D member 1)
- PCBD2 (pterin-4 alpha-carbinolamine dehydratase 2)
- PRKDC (protein kinase, DNA-activated, catalytic subunit)
- THRA (thyroid hormone receptor alpha)
- THRB (thyroid hormone receptor beta)
- TSNAX (translin associated factor X)
- UBC (ubiquitin C)

Link: http://www.ncbi.nlm.nih.gov/gene/10438
